Myc-Max complex (GO:0071943)
Homo sapiens, miEAA, GO Annotations indirect mature

microRNAs (161):
hsa-miR-196a-5p, hsa-miR-3912-5p, hsa-miR-193b-3p, hsa-miR-30c-5p, hsa-miR-449c-5p, hsa-miR-126-5p, hsa-miR-19b-1-5p, hsa-miR-561-3p, hsa-miR-92a-1-5p, hsa-miR-608, hsa-miR-744-5p, hsa-miR-3157-5p, hsa-miR-29b-3p, hsa-miR-516a-5p, hsa-miR-586, hsa-miR-378a-3p, hsa-miR-19a-3p, hsa-miR-184, hsa-miR-4651, hsa-miR-548d-3p, hsa-miR-320d, hsa-miR-302a-5p, hsa-miR-195-3p, hsa-miR-4677-3p, hsa-miR-4426,
hsa-miR-320c, hsa-miR-140-3p, hsa-miR-2682-5p, hsa-miR-148a-5p, hsa-miR-609, hsa-miR-135a-5p, hsa-miR-429, hsa-miR-16-5p, hsa-miR-655-5p, hsa-miR-4762-5p, hsa-miR-19b-2-5p, hsa-miR-5093, hsa-miR-487b-3p, hsa-miR-125a-5p, hsa-miR-455-3p, hsa-miR-34a-5p, hsa-miR-4316, hsa-let-7a-5p, hsa-miR-34b-5p, hsa-miR-324-3p, hsa-miR-4533, hsa-miR-30d-5p, hsa-miR-1304-5p, hsa-miR-23a-3p, hsa-miR-6737-5p,
hsa-miR-22-3p, hsa-miR-17-5p, hsa-miR-4289, hsa-miR-2110, hsa-miR-1827, hsa-miR-514b-5p, hsa-miR-365a-3p, hsa-let-7g-5p, hsa-miR-130a-3p, hsa-miR-3919, hsa-miR-6819-5p, hsa-miR-599, hsa-miR-4429, hsa-miR-4662b, hsa-miR-6507-3p, hsa-miR-3170, hsa-miR-6780b-5p, hsa-miR-6812-5p, hsa-miR-34b-3p, hsa-miR-24-3p, hsa-miR-323a-3p, hsa-let-7e-5p, hsa-miR-30a-3p, hsa-miR-106b-5p, hsa-miR-451a,
hsa-miR-145-5p, hsa-miR-33b-5p, hsa-miR-4668-5p, hsa-miR-3148, hsa-miR-30e-3p, hsa-miR-21-5p, hsa-miR-222-3p, hsa-miR-26a-5p, hsa-miR-7-5p, hsa-miR-148a-3p, hsa-miR-25-3p, hsa-miR-8074, hsa-miR-6755-3p, hsa-miR-4428, hsa-miR-1248, hsa-miR-371a-3p, hsa-miR-6747-5p, hsa-miR-1185-1-3p, hsa-miR-548h-3p, hsa-miR-5572, hsa-miR-548as-3p, hsa-miR-4271, hsa-miR-548au-3p, hsa-let-7d-5p, hsa-miR-335-5p,
hsa-miR-34a-3p, hsa-miR-93-5p, hsa-miR-375-3p, hsa-miR-185-5p, hsa-miR-196b-5p, hsa-miR-135b-5p, hsa-miR-4510, hsa-miR-494-3p, hsa-miR-423-5p, hsa-miR-3133, hsa-miR-98-5p, hsa-miR-155-5p, hsa-miR-1294, hsa-let-7f-5p, hsa-miR-129-2-3p, hsa-miR-940, hsa-miR-92a-3p, hsa-miR-548bb-3p, hsa-miR-4797-5p, hsa-miR-373-3p, hsa-miR-6765-5p, hsa-miR-548ac, hsa-miR-320a-3p, hsa-miR-212-3p, hsa-miR-512-5p,
hsa-miR-33a-5p, hsa-miR-4647, hsa-miR-651-3p, hsa-miR-151a-5p, hsa-miR-320b, hsa-miR-6855-5p, hsa-miR-20a-5p, hsa-miR-889-5p, hsa-miR-4480, hsa-let-7i-5p, hsa-miR-125a-3p, hsa-miR-30d-3p, hsa-miR-4725-3p, hsa-miR-4699-3p, hsa-miR-16-2-3p, hsa-miR-6086, hsa-miR-92b-3p, hsa-let-7f-2-3p, hsa-miR-449a, hsa-miR-186-5p, hsa-miR-34c-5p, hsa-miR-4691-3p, hsa-miR-622, hsa-let-7b-5p, hsa-miR-1185-2-3p,
hsa-miR-25-5p, hsa-miR-3159, hsa-let-7c-5p, hsa-miR-548z, hsa-miR-513c-5p, hsa-miR-4259, hsa-miR-29a-3p, hsa-miR-5197-5p, hsa-miR-377-5p, hsa-miR-4432, hsa-miR-92a-2-5p
